Organism: Homo sapiens
Source: miEAA, miRWalk GO mature

microRNAs (16):
- hsa-miR-1-3p
- hsa-miR-103a-3p
- hsa-miR-122-5p
- hsa-miR-128-3p
- hsa-miR-16-5p
- hsa-miR-186-5p
- hsa-miR-192-5p
- hsa-miR-21-5p
- hsa-miR-215-5p
- hsa-miR-26b-5p
- hsa-miR-30a-5p
- hsa-miR-335-5p
- hsa-miR-34a-5p
- hsa-miR-504-5p
- hsa-miR-7-5p
- hsa-miR-877-3p

microRNA set: GO0043268 positive regulation of potassium ion transport
